# lamellipodium membrane

Organism: Homo sapiens
Source: Harmonizome dataset COMPARTMENTS Curated Protein Localization Evidence Scores
Set type: cellular component
Association: protein-cellular component associations by integrating evidence from manual literature curation
Measurement: association by literature curation

The portion of the plasma membrane surrounding a lamellipodium. (Gene Ontology, GO_0031258)

Genes (11):
ITGAV, VASP, PLEK2, SLC39A6, SYNE2, SYNE1, ANTXR1, ITGB3, EPHA2, DPP4, APC2
